# Solitary fibrous tumor

Organism: Homo sapiens
Source: Enrichr library DisGeNET
Set type: genes associated with a disease
Resource: https://www.disgenet.org

Genes (19):
CSF1, CCND1, BCL2, NCOA2, BCL6, TP53, STAT6, CDKN2A, ATF2, TERT, IGF2, CD34, MET, ALDH1A1, CTNNB1, NAB2, EGR1, PTEN, AKT1
